Transcription factor: ZNF268 (zinc finger protein 268)
Species: Homo sapiens
Database: ChEA3 tissue library, prostate
Content: genes co-expressed with the factor in samples of this tissue

Co-expressed genes (300):
ZNF829, ZNF382, LRRC57, ZNF793, ZNF506, ZNF431, HERC2P5, ZNF891, HERC2P8, DNAL1, ZFP14, TMEM192, ZNF850, ZNF470, FAM221A, MTO1, SMAD2, RPS6KA5, ZNF546, TEX9, ZNF674, ZNF426, ABCC9, SLC35E3, ZBTB25,
ZNF280D, ACBD7, FAM227A, ETFBKMT, GPALPP1, TSPAN10, ZNF665, DLEU1, ZNF519, SCAI, MIPOL1, GABPB2, ORC4, ZNF493, ZNF713, PLEKHA5, ZNF667, CACNA1A, KIR3DX1, RPAP2, C4orf36, KRABD5, PCDHA4, ABRAXAS1, DMAC2L,
ZNF347, ALG11, FAM241A, CRYBB2P1, FCAR, ZNF554, ZNF383, RP11-307A17.2, WDPCP, ZNF529, TCTN1, ZSCAN30, BLOC1S6, NEDD4, DCDC1, ZNF568, ZNF562, CCDC125, ZNF26, ZNF320, SLC27A5, GSG1, KPNA5, NIBAN3, RABGAP1L,
KCNE4, CCDC122, KLRD1, ZBTB37, FBXL20, C12orf76, CA5A, PUS7L, TRIM72, ATP6V0A2, ZNF675, CYB5R5, MCF2L2, WHAMMP3, SFT2D2, ODF2L, KLHL33, ZNF549, MGAT4C, FSIP2, ZNF283, KYNU, C5AR2, CLN5, ZNF141,
ZDHHC15, TMEM45A, ZC3H11D, NOPCHAP1, ZNF557, MAPKAPK5, TOGARAM2, SULT1B1, ATP9B, ZNF766, TCAF2, SLC60A2, MDM4, PTGES3L, SLC25A16, ZNF708, SAG, MORC4, HELB, OPHN1, KIAA1328, ZNF445, RP11-10O17.1, CTD-2245F17.3, WDR31,
SBF2, RP11-455G16.1, ZNF124, GPR155, FGF13, ZNF788P, ZNF70, RP11-153M7.3, EXOSC6, ANKS4B, MBD5, ZNF570, DRC8, ZNF844, SLC14A2, AGO3, REL, FRK, COL28A1, UGGT2, HLA-DQA1, LRMDA, RP5-1000K24.2, CD226, GPR82,
PAAF1, MPV17L, SLFN12L, RP11-551L14.4, ZNF483, AL023806.1, HTN1, PARP15, C4BPB, TAF8, CFAP54, C2orf81, TBC1D8B, ZNF527, ATP10B, OLA1P3, TRMT9B, VTI1A, ASB3, TMEM116, EYS, CTD-2554C21.2, ZNF556, TMEM182, RAD51D,
HYKK, CDKL5, PCBD2, HOOK3, ATXN3, XKR9, ZNF774, INTU, TOR1AIP2, WTIP, ZNF37A, STK33, RP11-47I22.4, SHISA9, MTRFR, ZBTB8B, MED28, AP4S1, WHAMMP2, MAB21L3, CATSPER2, THAP6, P2RX5-TAX1BP3, CYB5R4, ZFP82,
ACOT11, ZNF200, PPP2R2B, CATSPERG, IKZF3, L2HGDH, ZNF37BP, ZNF33B, ZNF85, ADAMTSL3, FAM228B, ZNF611, AC073065.3, KATNAL2, BBIP1, ANKLE1, EFCAB11, FAM47E, GLIPR1L2, ZNF548, ZNF566, TCF23, TPH2, OR7E94P, TMEM212,
INTS6, RP11-111M22.2, SSTR2, GTF2IRD2, B4GALNT2, ZNF670-ZNF695, LINC02898, ZNF43, ZNF233, KLHL6, IYD, IFT81, C8orf34, ASTN2, TYW5, AKR1B15, CCDC30, KCNJ5, RNF125, ZNF264, KIF6, FRRS1L, GOLGA8R, ZNF345, CYSLTR1,
TTC7B, TBCK, MINDY2, SSBP2, INO80C, CAPS2, REV3L, ZKSCAN3, ERVW-1, CNKSR3, RPP14, CHST12, GADL1, TFPI, HTN3, DPY19L2P2, ZBTB8A, PPP5D1P, SCAF11, MYO9A, ARIH1, ARHGEF9, TLCD2, ZNF333, NANOG,
CEP43, ABCA9, PEX26, SLC7A14, ZC3H6, NCBP3, ABCA6, HINFP, PEAK1, POU5F2, ZNF8, RP11-646I6.3, ZNF471, PDZD7, NRDE2, SLC9A4, AL136097.1, ICA1L, HYCC2, TSLIG3C, MYLK3, USP49, USP8, SPEF2, AMN1
